Hemochromatosis type 4
Homo sapiens, Enrichr library Rare Diseases GeneRIF ARCHS4 Predictions

Set type: genes associated with a disease
Resource: https://www.ncbi.nlm.nih.gov/gene/about-generif

Genes (200):
A1CF, A2M, ABCD1, ACAA1, ACSL1, ADH6, AGT, AGXT, AHSG, ALB, ALDH4A1, AMBP, ANG, ANGPTL3, ANXA11, AP5B1, APOA5, APOBR, APOC1, APOC4-APOC2, APOH, AQP9, ARAP1, ARG1, ARHGAP27,
ARRB2, ASGR1, ASGR2, ASL, BCL2L1, BCL3, C1RL, C2, C3, C4A, C5, C5AR1, C8A, C8B, CCR1, CEBPB, CERS2, CFB, CFI, CHST15, CIDEB, CPB2, CPPED1, CSF2RB, CTDSP1,
CTSA, CTSS, CTSZ, CXCL16, CYP27A1, CYP4F3, DNM2, EFHD2, EHBP1L1, ELF4, F11, F2, F7, FCGRT, FGA, FGG, FGL1, FMO5, FTCD, FURIN, G6PC1, GAA, GAK, GJB1, GLYCTK,
GNAI2, GRINA, GRN, H6PD, HCK, HGD, HNF4A, HNMT, HP, HPD, HPN, HPR, HPX, IGF2R, IL13RA1, IL17RA, IL6R, ISY1-RAB43, ITGAX, ITIH1, ITIH2, ITIH3, ITIH4, KHNYN, LAMP1,
LASP1, LILRB3, LRG1, LRP10, LRRC25, MAN2B1, MAP3K11, MAPKAPK2, MAT1A, MBL2, MGAT1, MGAT4B, MOGS, MST1, MST1P2, MVP, MYO1F, MYO9B, NADK, NAGLU, NBEAL2, NCF2, NFAM1, NINJ1, NPL,
NR1H4, NR1I2, NUCB1, OGFR, ORM1, ORM2, OSCAR, PACSIN2, PAH, PBX2, PCK2, PGAP6, PICALM, PILRA, PLEKHO2, PLG, PLXND1, POR, PRKCD, PROC, PRODH2, PSAP, RAB5C, RARA, RRBP1,
RXRA, SAA4, SBNO2, SDF4, SEC16B, SECTM1, SELENOP, SEMA4G, SERPINA1, SERPINA4, SERPINA7, SERPIND1, SERPINF2, SIGLEC9, SLC15A3, SLC16A3, SLC2A2, SLC38A10, SLC38A3, SLCO2B1, SNTB1, SPI1, STAT6, STK40, STXBP2,
TBC1D2B, TCIRG1, TEP1, TGFB1, TGFBR2, TGOLN2, THEMIS2, TLN1, TLR2, TMBIM1, TMEM127, TNFRSF14, TNFRSF1A, TNFRSF1B, TOM1, TRAPPC14, TRIM25, TYK2, TYMP, UGT2B10, UNC93B1, VASP, VSIR, VTN, WDR81
